# resistance to chemicals: decreased (dyclonine)

Organism: Candida albicans SC5314
Source: Candida Genome Database phenotype annotations

Genes whose perturbation gives this phenotype (3):
- ERG2 (C-8 sterol isomerase): null, heterozygous diploid, competitive growth PMID:17604452
- ERG24 (delta(14)-sterol reductase): null, heterozygous diploid, competitive growth PMID:17604452
- CDR2 (Cdr2p): null, heterozygous diploid, competitive growth PMID:17604452

Parent terms: is a resistance to chemicals: decreased
